Organism: Homo sapiens
Source: GenCC gene-disease validity submissions

Genes (1):
- DIAPH3 (diaphanous related formin 3): limited (autosomal dominant, ClinGen) PMID:20624953 PMID:23441200

Disease: auditory neuropathy
Identifier: MONDO:0021944
